Organism: Homo sapiens
Source: miEAA, NPInter mature

microRNAs (2):
hsa-miR-3118, hsa-miR-134-5p

microRNA set: RP11-727A23.1
